GO term: detection of light stimulus involved in magnetoreception
Species: Drosophila melanogaster
Database: Gene Ontology annotations
Description: The series of events involved in magnetoception in which a light stimulus is received and converted into a molecular signal. Downstream processing of the light information in addition to other sensory data allows organisms to perceive the orientation of a magnetic field.
Identifier: GO:0050980
Synonyms: magnetoreception, detection of light stimulus; magnetoreception, sensory detection of light stimulus; magnetoreception, sensory transduction of light stimulus; sensory detection of light stimulus during magnetoreception; sensory transduction of light stimulus during magnetoreception
Parent terms: is a detection of light stimulus involved in sensory perception; part of magnetoreception
Aspect: biological process
Evidence codes: IMP mutant phenotype

Genes annotated directly (1):
- cry (cryptochrome): involved in, IMP PMID:18641630
